# defense response to bacterium

Organism: Arabidopsis thaliana
Source: Gene Ontology annotations
Aspect: biological process
Evidence codes: EXP inferred from experiment; IBA biological aspect of ancestor; IDA direct assay; IEA electronic annotation; IEP expression pattern; IGI genetic interaction; IMP mutant phenotype; ISS sequence or structural similarity; TAS traceable author statement

Reactions triggered in response to the presence of a bacterium that act to protect the cell or organism.

Genes annotated directly (318):
- CAD1: acts upstream of or within, IMP PMID:19095898
- BAK1: acts upstream of or within, IMP PMID:17583510
- GLIP2 (GDSL-motif lipase 2): acts upstream of or within, IMP PMID:19146828
- RAN-1: acts upstream of or within, IMP PMID:33191557
- AT1G01100: involved in, IEP PMID:37823590
- ACD11: acts upstream of or within, IMP PMID:11850411
- FBR12: acts upstream of or within, IMP PMID:18633122
- NOXY2 (uncharacterized protein): acts upstream of or within, IMP PMID:17369372 | involved in, IMP PMID:17369372; IMP PMID:26417008
- ER: involved in, IMP PMID:14617092
- PAD4: acts upstream of or within, IMP PMID:9136026 | involved in, IMP PMID:11826312
- VTC2: acts upstream of or within, IMP PMID:16244149; IMP PMID:19095898
- CLH1 (chlorophyllase 1): acts upstream of or within, IMP PMID:15598807
- HD1: acts upstream of or within, IMP PMID:22381007
- CSA1: acts upstream of or within, IMP PMID:17114357
- CER1: acts upstream of or within, IMP PMID:21386033
- CERK1 (chitin elicitor receptor kinase 1): involved in, IDA PMID:19816132
- FMO1: acts upstream of or within, IMP PMID:16856982
- AT5G45410: acts upstream of or within, IMP PMID:29877165
- MLO12: acts upstream of or within, IEP PMID:39627368
- HSC70-1: involved in, IMP PMID:18065690
- AT1G69170: acts upstream of or within, IMP PMID:23516366
- AT2G41760: acts upstream of or within, IMP PMID:30117535
- NPC2: acts upstream of or within, IMP PMID:29300825
- AKR2: acts upstream of or within, IMP PMID:11862948
- PRXCB: acts upstream of or within, IMP PMID:16889645
- AAT1 (amino acid transporter 1): acts upstream of positive effect, IMP PMID:24895758
- XCP2: involved in, IMP PMID:24947605
- AT5G45060: involved in, IMP PMID:25744164; IEA
- RIN4: acts upstream of or within, IMP PMID:11607554
- CRK19: acts upstream of or within, IEP PMID:15604743 | involved in, IBA; IEA
- CRT3: acts upstream of or within, IMP PMID:19717464
- FIB4: acts upstream of or within, IMP PMID:20813909
- RKL1: involved in, IEP PMID:34939305
- MKK7: acts upstream of or within, IMP PMID:17908155
- CDR1: acts upstream of or within, IMP PMID:14765119
- AT5G42350: involved in, IDA PMID:39267531
- WRKY53: acts upstream of or within, IMP PMID:17977154 | involved in, IMP PMID:22325892
- MEK1: acts upstream of or within, IDA PMID:15225555
- SEF: acts upstream of or within, IGI with PIE1 PMID:17988222
- RIN13: acts upstream of or within, IMP PMID:15722472
- IRE1-1: involved in, IMP PMID:22359644; IEA
- MAC5A: acts upstream of or within, IGI with SNC1 PMID:20943852
- WRKY62: acts upstream of or within, IMP PMID:18776063
- EXT4: acts upstream of or within, IEP PMID:39627368
- AT5G24210: acts upstream of or within, IEP PMID:12913177
- AT5G28040 (DNA-binding storekeeper protein-related transcriptional regulator): acts upstream of or within, IMP PMID:29264953
- SPDS3: acts upstream of or within, IMP PMID:21628628
- NHL3: acts upstream of or within, IMP PMID:12913158 | involved in, IEP PMID:12059109
- ETR1: acts upstream of or within, IMP PMID:19095898
- SRFR1: acts upstream of or within, IGI with RPS4 PMID:15469494; IMP PMID:18774967; IGI with SNC1 PMID:21079790
- ACBP3: acts upstream of or within, IMP PMID:21670223
- RGLG3: acts upstream of or within, IMP PMID:22898498
- RPL3B: involved in, IEP PMID:37823590
- AHL20: acts upstream of or within, IMP PMID:20738724
- AT3G44670: acts upstream of or within, ISS PMID:9811793
- AT3G57710 (Protein kinase superfamily protein): involved in, IMP PMID:30948526; IEA
- IRX1: acts upstream of or within, IMP PMID:17351116
- RLP18 (miscRNA): involved in, IMP PMID:18434605
- HWI1: acts upstream of or within, IEP PMID:18266921 | involved in, IBA
- TAO1: acts upstream of or within, IMP PMID:18424557 | involved in, IMP PMID:18424557
- CHX16: acts upstream of or within, IEP PMID:39627368
- SARD1: involved in, IMP PMID:20921422
- AT1G48830: involved in, IEP PMID:37823590
- ABA3: acts upstream of or within, IMP PMID:16959575
- AT2G43700: involved in, IMP PMID:25083911; IBA; IEA
- AT3G14460: acts upstream of or within, IMP PMID:30530199
- WRKY54: involved in, IMP PMID:28837631
- UGT74B1: acts upstream of or within, IMP PMID:19095898
- ATG10: involved in, IMP PMID:21332848
- AT3G10930: acts upstream of or within, IEP PMID:28586470
- GOX2 (Aldolase-type TIM barrel family protein): acts upstream of or within, IMP PMID:22286136 | involved in, IEA
- GOX1: acts upstream of or within, IMP PMID:22286136 | involved in, IEA
- CRK20: acts upstream of or within, IEP PMID:15604743 | involved in, IBA; IEA
- ATG2: involved in, IMP PMID:24285797
- WRKY27: acts upstream of or within, IMP PMID:18702671
- AT2G27080: involved in, IMP PMID:26206852; IBA
- HK3: acts upstream of or within, IDA PMID:19129491; IMP PMID:19129491
- AT1G51890: involved in, IEP PMID:16678099
- AT5G18370: involved in, IMP PMID:28407487
- AT1G26420: acts upstream of or within, IEP PMID:39627368
- EDS5: acts upstream of or within, IMP PMID:21998587
- MIPS2: acts upstream of or within, IMP PMID:18643983
- AT3G57730: involved in, IMP PMID:28288096; IEA
- CSD1: acts upstream of or within, IEP PMID:19148671
- CM3: acts upstream of or within, IEP PMID:10564818
- TAA1: acts upstream of or within, IGI with TAR2 PMID:22181713
- NFXL1: acts upstream of or within, IMP PMID:18069941
- GLIP1: acts upstream of or within, IMP PMID:19077166
- RD19: acts upstream of or within, IMP PMID:18708476
- PBS2: acts upstream of or within, IMP PMID:10224270 | involved in, IMP PMID:12034891; IMP PMID:12034893; IMP PMID:17148606; IMP PMID:17279625; 2 more
- WRKY70: acts upstream of or within, IMP PMID:16623907 | involved in, IMP PMID:22325892; IMP PMID:26433201; IMP PMID:28837631; IBA
- AT1G22882 (Galactose-binding protein): acts upstream of or within, IDA PMID:31001913
- TAR2: acts upstream of or within, IGI with TAA1 PMID:22181713
- CYP83B1: acts upstream of or within, IMP PMID:19095898
- WRKY40: acts upstream of or within, IEP PMID:12602888 | involved in, IEA
- AT5G61170: involved in, IEP PMID:37823590
- AT1G26380: acts upstream of or within, IEP PMID:39627368
- EIN2: acts upstream of or within, IMP PMID:19095898
- DOX1: involved in, IEP PMID:12060227
- AT1G06580: acts upstream of or within, IMP PMID:25008976
- SDR3: acts upstream of or within, IMP PMID:22153241
- ZAR1 (HOPZ-ACTIVATED RESISTANCE 1): involved in, IMP PMID:28288096; IMP PMID:30948526
- MAC3A: acts upstream of or within, IGI with MAC3B PMID:19629177 | involved in, IEA
- AT1G65500: acts upstream of or within, IEP PMID:39627368
- PSL4: acts upstream of or within, IMP PMID:20007779
- PRT6: acts upstream of or within, IMP PMID:30117535
- HSP90.1: acts upstream of or within, IMP PMID:14504384 | involved in, IMP PMID:14504384
- AT5G18525: acts upstream of or within, IMP PMID:25618824
- AT5G05300: acts upstream of or within, IEP PMID:28586470
- ERD5: acts upstream of or within, IMP PMID:21311034
- ADR1-L1: acts upstream of or within, IGI with ADR1, ADR1-L2 PMID:21911370 | involved in, IEA
- KUF1: involved in, IDA PMID:39267531; IBA
- AT3G53810: involved in, IMP PMID:25083911; IBA
- SD1-13: involved in, IMP PMID:19222996
- AT3G02080: involved in, IEP PMID:37823590
- RPS6: acts upstream of or within, IMP PMID:19525323
- PTR3: acts upstream of or within, IMP PMID:17143616
- AS1: acts upstream of or within, IMP PMID:18003921
- ATCES1: involved in, IMP PMID:25619405
- WOL: acts upstream of or within, IDA PMID:19129491; IMP PMID:19129491
- GOX3: acts upstream of or within, IMP PMID:22286136 | involved in, IEA
- PUB12: acts upstream of or within, IGI with PUB13 PMID:21680842 | involved in, IEA
- MYBR1: acts upstream of or within, IMP PMID:23067202
- XLG2: involved in, IMP PMID:19825634
- AT4G22305: involved in, IMP PMID:17293566
- RPS5: acts upstream of or within, IDA PMID:17277084
- EDS16 (ADC synthase superfamily protein): acts upstream of or within, IMP PMID:16959575
- WIN2: acts upstream of or within, IMP PMID:18266921
- RSW3: acts upstream of or within, IMP PMID:20007779
- ADF4 (actin depolymerizing factor 4): acts upstream of or within, IMP PMID:19346440
- SIB1: involved in, IMP PMID:20040062
- NUDT7: acts upstream of or within, IMP PMID:17660350
- AT1G26410: acts upstream of or within, IEP PMID:39627368
- MOM: acts upstream of or within, IMP PMID:30238536
- WRKY38: acts upstream of or within, IMP PMID:18776063
- AGP5: acts upstream of or within, IEP PMID:39627368
- PHB3: acts upstream of or within, IMP PMID:29438088
- AT4G02420: involved in, IMP PMID:25083911; IBA
- PEN2: acts upstream of or within, IMP PMID:19095898
- SSI2: acts upstream of or within, IMP PMID:15828688
- RLP21: acts upstream of or within, IEP PMID:39627368
- emb1138: acts upstream of or within positive effect, IMP PMID:40000658
- AT1G22885: involved in, IDA PMID:31001913
- ACA11: acts upstream of or within, IGI with ACA4 PMID:20837703
- NPR3: acts upstream of or within, IMP PMID:17076807 | involved in, IMP PMID:22699612; IBA; IEA
- DMR6: involved in, IMP PMID:25376907
- COI1: acts upstream of or within, IMP PMID:16959575
- NHO1: acts upstream of or within, IMP PMID:11226196 | involved in, IMP PMID:11226196
- SGS3: involved in, IMP PMID:30778176
- PEN3: acts upstream of or within, IMP PMID:19095898 | involved in, IMP PMID:23815470; IMP PMID:24889055; IMP PMID:26023163; IDA PMID:28434950
- DELTA-OAT: involved in, IEP PMID:22321246
- HAOX2: acts upstream of or within, IMP PMID:22286136 | involved in, IEA
- EXO70B1: acts upstream of or within, IMP PMID:24389869
- HSP81-2: involved in, IMP PMID:19487680
- AT4G00990 (Transcription factor jumonji (jmjC) domain-containing protein): acts upstream of or within, IMP PMID:28650521
- AT4G12010: involved in, IMP PMID:28407487; IEA
- ATL6: acts upstream of or within, IMP PMID:22481162
- WRKY8: acts upstream of or within, IMP PMID:20367464
- RLP1: involved in, IDA PMID:23898033; IDA PMID:24384530
- SRT2: acts upstream of or within, IMP PMID:20573705
- BIR1 (BAK1-interacting receptor-like kinase 1): involved in, IDA PMID:19616764
- CDC5: acts upstream of or within, IMP PMID:17575050
- WRKY30: acts upstream of or within, IEP PMID:39627368
- ANNAT8: acts upstream of or within, IEP PMID:33073904
- PLDBETA1: acts upstream of or within, IEP PMID:12182338
- NDR1: acts upstream of or within, IMP PMID:11607554 | involved in, IMP PMID:15447649
- WIN1: acts upstream of or within, IMP PMID:18266921
- KTI1: acts upstream of or within, IMP PMID:19825555
- AT1G01230: acts upstream of or within, IMP PMID:27923879
- SEOR1: acts upstream of or within, IMP PMID:40404713
- CRK13: acts upstream of or within, IEP PMID:17419849 | involved in, IBA; IEA
- ACD1: acts upstream of or within, IMP PMID:8220484
- AT5G42120: involved in, IMP PMID:25083911
- FAAH: acts upstream of or within, IMP PMID:18643971
- AT1G48490: involved in, IEP PMID:34939305
- VAD1: acts upstream of or within, IMP PMID:15269331 | involved in, IMP PMID:17720753
- AT2G39260: involved in, IMP PMID:22353561
- ATMIN7: acts upstream of or within, IMP PMID:16840699 | involved in, IDA PMID:21670267
- APK2A: involved in, EXP PMID:23951354
- PR-1-LIKE: acts upstream of or within, IEP PMID:18278441
- PXMT1: involved in, IMP PMID:28401908
- CYP71A12: acts upstream of or within, IEP PMID:39627368
- LBA1: involved in, IMP PMID:22025558; IMP PMID:22353561
- AT4G12500: acts upstream of or within, IEP PMID:39627368
- BES1: acts upstream of or within, IMP PMID:25609555
- MDH: acts upstream of or within, IMP PMID:33326777
- BIK1 (botrytis-induced kinase1): involved in, IMP
- AT1G20580: acts upstream of or within, IMP PMID:34925413 | involved in, IEA
- RACK1B_AT (receptor for activated C kinase 1B): involved in, IEP PMID:34939305
- NIMIN1: acts upstream of or within, IMP PMID:15749762
- TSA1: acts upstream of or within, IMP PMID:19095898
- IRE1A: involved in, IMP PMID:22359644; IEA
- GSTF7: acts upstream of or within, IEP PMID:39627368
- CYP71A13: acts upstream of or within, IMP PMID:17573535
- PUB13: acts upstream of or within, IGI with PUB12 PMID:21680842 | involved in, IEA
- AGO4: acts upstream of or within, IMP PMID:17993621
- AT4G17950: involved in, IMP PMID:41644063
- GSL05: acts upstream of or within, IMP PMID:19095898
- RCD1: acts upstream of or within, IMP PMID:11041881
- PBS1 (Protein kinase superfamily protein): acts upstream of or within, IMP PMID:10224270; IMP PMID:22331412 | involved in, IMP PMID:20413097
- AT5G67385: involved in, IMP PMID:24528504
- NLA (SPX (SYG1/Pho81/XPR1) domain-containing protein): acts upstream of or within, IMP PMID:18753285
- CDSP32: acts upstream of or within, IMP PMID:33326777
- AT5G44568: involved in, IDA PMID:31001913
- TTR1 (Disease resistance protein (TIR-NBS-LRR class)): involved in, IMP PMID:25744164
- PEPR2: acts upstream of or within, IMP PMID:20179141
- CYP79B2: acts upstream of or within, IMP PMID:19095898
- IPK1: acts upstream of or within, IMP PMID:18643983
- SmD3: acts upstream of or within, IMP PMID:34925413 | involved in, IEA
- AGO2: acts upstream of or within, IMP PMID:21549312 | acts upstream of positive effect, IDA PMID:40000658
- JAZ1: acts upstream of or within, IMP PMID:18547396
- GSH1: acts upstream of or within, IMP PMID:19095898; IMP PMID:8090752
- WRKY51: acts upstream of or within, IGI with SSI2 PMID:21030507 | involved in, IEP PMID:37752622
- CRK11: acts upstream of or within, IEP PMID:10377997 | involved in, IBA
- CAF1a: acts upstream of or within, IEP PMID:19065152 | involved in, IEA
- HS1: acts upstream of or within, IDA PMID:17720140
- TGA3: acts upstream of or within, IMP PMID:17369431 | involved in, IBA
- GRI: acts upstream of or within, IMP PMID:19279211
- CEJ1: acts upstream of or within, IMP PMID:19618250
- ESP: acts upstream of or within, IMP PMID:17369373
- LOX1: acts upstream of or within, IEP PMID:7506426
- AT3G11250 (Ribosomal protein L10 family protein): involved in, IEP PMID:37823590; IEA
- CYT1: acts upstream of or within, IMP PMID:16244149
- PME3: acts upstream of or within negative effect, IMP PMID:21171891
- CRK4: acts upstream of or within, IEP PMID:15604743 | involved in, IBA; IEA
- RLP23: involved in, IMP PMID:27251392
- RPS4: acts upstream of or within, IDA PMID:8589423 | involved in, IEA
- WRKY33: acts upstream of or within, IMP PMID:17059405
- PSEUDOSRKA: involved in, ISS
- WRKY11: acts upstream of or within, IEP PMID:17114354 | involved in, IMP PMID:26433201; IBA
- AT4G12490: acts upstream of or within, IEP PMID:39627368
- PLC2: acts upstream of or within, IMP PMID:28827453
- CYP79B3 (cytochrome P450, family 79, subfamily B, polypeptide 3): acts upstream of or within, IMP PMID:19095898
- CBP60G: acts upstream of or within, IMP PMID:19214217 | involved in, IMP PMID:20921422; IMP PMID:22466450
- AT1G15530: involved in, IMP PMID:25083911; IBA; IEA
- MYB51: acts upstream of or within, IMP PMID:19095898
- ACD6: acts upstream of or within, IMP PMID:10488236
- ILA: acts upstream of or within, IMP PMID:20360018 | involved in, IMP PMID:20360018
- NRAMP4: acts upstream of or within, IMP PMID:19121106 | involved in, IBA
- HLECRK (lectin-receptor kinase): involved in, IMP PMID:25083911; IBA; IEA
- PHYB: involved in, IMP PMID:36401805
- WRKY17: acts upstream of or within, IEP PMID:17114354 | involved in, IBA
- RIPK (Protein kinase superfamily protein): acts upstream of or within, IMP PMID:21320696 | involved in, EXP PMID:23951354
- CYP81F2: acts upstream of or within, IMP PMID:19095898
- TGA1: acts upstream of or within, IMP PMID:17369431
- MOS2: acts upstream of or within, IMP PMID:16271871
- SR1: acts upstream of or within, IMP PMID:18298954; IGI with EDR2 PMID:22345509
- RPS2: acts upstream of or within, IMP PMID:22331412; IMP PMID:8091210
- EIN3: acts upstream of or within, IGI with EIL1 PMID:19717619
- ACA4: acts upstream of or within, IGI with ACA11 PMID:20837703
- PRL1: acts upstream of or within, IMP PMID:17575050
- ALA3: involved in, IMP PMID:28434950
- UPF3: involved in, IMP PMID:22025558; IMP PMID:22353561
- CNI1: acts upstream of or within, IMP PMID:22481162
- IGMT3: acts upstream of or within, IEP PMID:39627368
- ADR1: acts upstream of or within, IGI with ADR1-L1, ADR1-L2 PMID:21911370 | involved in, IEA
- MAC3B: acts upstream of or within, IGI with MAC3A PMID:19629177 | involved in, IEA
- AT3G55550: involved in, IMP PMID:25083911; IBA; IEA
- AIG2: involved in, IGI with AIG2, AT3G28940 PMID:35972413; IEA
- AT5G59830: acts upstream of or within, IDA PMID:33373263
- AT3G09200: involved in, IEP PMID:37823590; IEA
- PRXCA: acts upstream of or within, IMP PMID:16889645
- MOS4: acts upstream of or within, IMP PMID:17575050
- LGO: acts upstream of or within, IMP PMID:26561564
- OCP3: involved in, IMP PMID:20836879
- SSN2: acts upstream of or within, IMP PMID:21320694
- IGMT2: acts upstream of or within, IEP PMID:39627368
- NRAMP3: acts upstream of or within, IMP PMID:19121106 | involved in, IBA
- EMB2024: acts upstream of or within, IMP PMID:19457984
- AT3G59740: involved in, IMP PMID:25083911; IBA
- SIK1 (Protein kinase superfamily protein): involved in, IMP PMID:30212650
- AT1G22890: acts upstream of or within, IDA PMID:31001913 | involved in, IDA PMID:31001913
- LECRKA4.1: acts upstream of or within, IMP PMID:22427336; IMP PMID:24844677 | involved in, IMP PMID:25083911; IBA
- CAF1b: acts upstream of or within, IEP PMID:19065152 | involved in, IEA
- CESA4: acts upstream of or within, IMP PMID:17351116
- ABCG14: involved in, IMP PMID:28398838
- TGA7: acts upstream of or within, IMP PMID:17369431 | involved in, IBA
- ADR1-L2: acts upstream of or within, IGI with ADR1, ADR1-L1 PMID:21911370
- FRK1: acts upstream of or within, IDA PMID:16678099; IEP PMID:39627368
- EIL1: acts upstream of or within, IGI with EIN3 PMID:19717619
- SDF2: acts upstream of or within, IMP PMID:19763086
- ALD1: involved in, IMP PMID:14729919
- HAOX1: acts upstream of or within, IMP PMID:22286136 | involved in, IEA
- ABCF3 (general control non-repressible 3): acts upstream of or within, IMP PMID:21998587
- EULS3: acts upstream of or within, IMP PMID:26259197
- WRKY48: acts upstream of or within, IMP PMID:19825553
- AT4G25030: acts upstream of or within, IMP PMID:29877165
- cICDH: acts upstream of or within, IMP PMID:20199623
- AT3G09830: acts upstream of or within, IMP PMID:25711411
- AT4G28460: acts upstream of or within, IDA PMID:25188390
- AT5G42950 (GYF domain-containing protein): involved in, IMP PMID:28362261; IMP PMID:29073135
- AT2G43120: acts upstream of or within, IGI with XCP2 PMID:24947605
- AT5G56980: involved in, IEP PMID:17215350
- AT4G28420: acts upstream of or within, IEP PMID:39627368
- FLS2: acts upstream of or within, IMP PMID:18158241; IMP PMID:19095898
- PBS3: acts upstream of or within, IEP PMID:17521413; IMP PMID:17521413; IMP PMID:18266921
- LIF2: acts upstream of or within, IMP PMID:24914891
- WRKY18: acts upstream of or within, IEP PMID:12602888 | involved in, IEA
- AT5G42000 (ORMDL family protein): acts upstream of or within, IMP PMID:27923879
- AT3G46280: acts upstream of or within, IEP PMID:39627368
- WRKY46 (WRKY DNA-binding protein 46): involved in, IMP PMID:22325892
- NPR1: involved in, IMP PMID:22699612; IBA; IEA
- RING: acts upstream of or within, IMP PMID:20921156
- LSU2 (response to low sulfur 2): involved in, IMP PMID:21798943
- RGLG4: acts upstream of or within, IMP PMID:22898498
- AT4G25890: involved in, IEP PMID:37823590
- SNC1: acts upstream of or within, IGI with SRFR1 PMID:21079790; IMP PMID:21079790
- AT3G28940: involved in, IGI with AIG2, AT3G28940 PMID:35972413; IEA
- BSK1: involved in, IMP PMID:23532072
- RRS1: acts upstream of or within, TAS PMID:14729210; IMP PMID:16146526
- CRK5: acts upstream of or within, IEP PMID:15604743 | involved in, IBA
- NPR4 (NPR1-like protein 4): acts upstream of or within, IMP PMID:17076807 | involved in, IMP PMID:15634206; IMP PMID:22699612; IBA; IEA
- AT5G22540: acts upstream of or within, IMP PMID:26212639
- MPK6: acts upstream of or within, IEP PMID:11875555
- WRKY60: acts upstream of or within, IEP PMID:12602888 | involved in, IEA
- HSPRO2: acts upstream of or within, IMP PMID:17977154
- IBS1: involved in, IMP PMID:22209872
- OST1: acts upstream of or within, IMP PMID:16959575

Genes annotated directly: involved in, IEA (18):
AIG2L AT2G32070 PUB15 AT2G24390 AT5G10960 AT3G57700 AT2G04740 AT3G57750 AT5G39730 AT3G51570 AT4G31310 AT1G80780 AT5G60010 AT3G28950 AT1G15920 PR4 AT3G57720 AT3G52530

Genes annotated directly: involved in, IBA (49):
- AT1G70110 (Concanavalin A-like lectin protein kinase family protein)
- AT1G70130 (Concanavalin A-like lectin protein kinase family protein)
- AT2G29220 (Concanavalin A-like lectin protein kinase family protein)
- AT2G29250 (Concanavalin A-like lectin protein kinase family protein)
- AT2G45220 (Plant invertase/pectin methylesterase inhibitor superfamily)
- AT3G08870 (Concanavalin A-like lectin protein kinase family protein)
- AT3G45330 (Concanavalin A-like lectin protein kinase family protein)
- AT3G45390 (LOW protein: L-type lectin-domain receptor kinase-like protein)
- AT3G45410 (Concanavalin A-like lectin protein kinase family protein)
- AT3G45420 (Concanavalin A-like lectin protein kinase family protein)
- AT3G45430 (Concanavalin A-like lectin protein kinase family protein)
- AT3G45440 (Concanavalin A-like lectin protein kinase family protein)
- AT3G46760 (Protein kinase superfamily protein)
- AT3G59730 (Concanavalin A-like lectin protein kinase family protein)
- AT3G59750 (Concanavalin A-like lectin protein kinase family protein)
- AT4G02410 (Concanavalin A-like lectin protein kinase family protein)
- AT4G28350 (Concanavalin A-like lectin protein kinase family protein)
- AT4G29050 (Concanavalin A-like lectin protein kinase family protein)
- AT5G21130 (Late embryogenesis abundant (LEA) hydroxyproline-rich glycoprotein family)
- AT5G59260 (Concanavalin A-like lectin protein kinase family protein)
- AT5G59270 (Concanavalin A-like lectin protein kinase family protein)
- AT5G60270 (Concanavalin A-like lectin protein kinase family protein)
- AT5G60280 (Concanavalin A-like lectin protein kinase family protein)
- AT5G60310 (Concanavalin A-like lectin protein kinase family protein)
- AT5G60320 (Concanavalin A-like lectin protein kinase family protein)
- CRK10 (cysteine-rich RLK (RECEPTOR-like protein kinase) 10)
- CRK12 (cysteine-rich RLK (RECEPTOR-like protein kinase) 12)
- CRK15 (cysteine-rich RECEPTOR-like kinase)
- CRK16 (cysteine-rich RLK (RECEPTOR-like protein kinase) 16)
- CRK18 (cysteine-rich RLK (RECEPTOR-like protein kinase) 18)
- CRK21 (cysteine-rich RLK (RECEPTOR-like protein kinase) 21)
- CRK22 (cysteine-rich RLK (RECEPTOR-like protein kinase) 22)
- CRK23 (cysteine-rich RLK (RECEPTOR-like protein kinase) 23)
- CRK25 (cysteine-rich RLK (RECEPTOR-like protein kinase) 25)
- CRK28 (cysteine-rich RLK (RECEPTOR-like protein kinase) 28)
- CRK29 (cysteine-rich RLK (RECEPTOR-like protein kinase) 29)
- CRK30 (cysteine-rich RLK (RECEPTOR-like protein kinase) 30)
- CRK31 (cysteine-rich RLK (RECEPTOR-like protein kinase) 31)
- CRK32 (cysteine-rich RLK (RECEPTOR-like protein kinase) 32)
- CRK6 (cysteine-rich RLK (RECEPTOR-like protein kinase) 6)
- CRK7 (cysteine-rich RLK (RECEPTOR-like protein kinase) 7)
- CRK8 (cysteine-rich RECEPTOR-like kinase)
- EMB1290 (cysteine-rich receptor-like protein kinase 17)
- LecRK-I.9 (Concanavalin A-like lectin protein kinase family protein)
- LECRKA4.2 (lectin receptor kinase a4.1)
- LECRKA4.3 (lectin receptor kinase a4.3)
- PDLP6 (plasmodesmata-located protein 6)
- PME38 (pectin methylesterase 38)
- RLK

Genes annotated directly: involved in, IBA; IEA (7):
AT2G43690, CRK14, CRK33, AT4G04960, AT4G26120, CRK24, CRK34

Shown not to apply (2):
- AT3G46930 (Protein kinase superfamily protein): involved in, IMP PMID:26222830
- ECS1 (ECS1): involved in, IDA PMID:9869403

Further genes annotated to more specific terms (50):
- PAP5 (purple acid phosphatase 5)
- AT4G02320 (Plant invertase/pectin methylesterase inhibitor superfamily)
- ERF4 (ethylene responsive element binding factor 4)
- GLR3.6 (glutamate receptor 3.6)
- IDA (Putative membrane lipoprotein)
- AOC3 (allene oxide cyclase 3)
- EARLI1 (Bifunctional inhibitor/lipid-transfer protein/seed storage 2S albumin superfamily protein)
- CYP71A15 (cytochrome P450, family 71, subfamily A, polypeptide 15)
- BOP1 (Ankyrin repeat family protein / BTB/POZ domain-containing protein)
- AT4G12510 (Bifunctional inhibitor/lipid-transfer protein/seed storage 2S albumin superfamily protein)
- BOP2 (Ankyrin repeat family protein / BTB/POZ domain-containing protein)
- TET8 (tetraspanin8)
- MYB29 (myb domain protein 29)
- SAG101 (senescence-associated gene 101)
- UGT76B1 (UDP-Glycosyltransferase superfamily protein)
- SBT3.3 (Subtilase family protein)
- EMB3142 (nuclear pore complex protein (DUF3414))
- ERF2 (ethylene responsive element binding factor 2)
- AT4G12520 (Bifunctional inhibitor/lipid-transfer protein/seed storage 2S albumin superfamily protein)
- PSB29 (photosystem II reaction center PSB29 protein)
- PME44 (pectin methylesterase 44)
- GAE6 (UDP-D-glucuronate 4-epimerase 6)
- CYP71A19 (cytochrome P450, family 71, subfamily A, polypeptide 19)
- AT3G48880 (RNI-like superfamily protein)
- AT4G02300 (Plant invertase/pectin methylesterase inhibitor superfamily)
- AGD5 (ARF-GAP domain 5)
- CYP71A20 (cytochrome P450, family 71, subfamily A, polypeptide 20)
- MYB28 (myb domain protein 28)
- CYP71A16 (cytochrome P450, family 71, subfamily A, polypeptide 16)
- AZI1 (azelaic acid induced 1)
- HSL2 (HAESA-like 2)
- TLP1
- MKK3 (mitogen-activated protein kinase kinase 3)
- PME31 (pectin methylesterase 31)
- ERF-1 (ethylene responsive element binding factor 1)
- AOC4 (allene oxide cyclase 4)
- GLR3.3 (glutamate receptor 3.3)
- PPME1 (Pectin lyase-like superfamily protein)
- MYB72 (myb domain protein 72)
- BGLU42 (beta glucosidase 42)
- ERF8 (ethylene response factor 8)
- AOC2 (allene oxide cyclase 2)
- CYP71A14 (cytochrome P450, family 71, subfamily A, polypeptide 14)
- EDS1 (alpha/beta-Hydrolases superfamily protein)
- CYP71A18 (cytochrome P450, family 71, subfamily A, polypeptide 18)
- HAE (Leucine-rich receptor-like protein kinase family protein)
- GAE1 (UDP-D-glucuronate 4-epimerase 1)
- AT4G22460 (Bifunctional inhibitor/lipid-transfer protein/seed storage 2S albumin superfamily protein)
- JAR1 (Auxin-responsive GH3 family protein)
- AOC1 (allene oxide cyclase 1)

Identifier: GO:0042742
Synonyms: defence response to bacteria; defence response to bacterium; defense response to bacteria
Parent terms: is a defense response; is a response to bacterium
Child terms with annotated genes: induced systemic resistance (49); defense response to Gram-negative bacterium (24)
